guanylate cyclase regulator activity
Rattus norvegicus, Gene Ontology annotations

Modulates the activity of guanylate cyclase.

Identifier: GO:0030249
Parent terms: is a cyclase regulator activity
Child terms with annotated genes: guanylate cyclase activator activity (5); guanylate cyclase inhibitor activity (1)
Aspect: molecular function
Evidence codes: IEA electronic annotation; ISO sequence orthology; NAS non-traceable author statement

Genes annotated directly (3):
- Guca1b (guanylate cyclase activator 1B): enables, IEA; ISO
- Guca1a (guanylate cyclase activator 1A): enables, IEA; ISO
- Guca2a (guanylate cyclase activator 2A): enables, NAS PMID:1378267

Further genes annotated to more specific terms (3):
- Guca2b (guanylate cyclase activator 2B)
- Nherf4 (NHERF family PDZ scaffold protein 4)
- Ncs1 (neuronal calcium sensor 1)
